Relations of Homo sapiens ZC3HAV1L in curated interaction databases, through Pathway Commons

ZC3HAV1L interacts with AAR2 (BioGRID) [PMID 28515276]; ANKRD39 (BioGRID) [PMID 33961781]; APP (BioGRID) [PMID 21832049]; BIRC3 (BioGRID) [PMID 30948266]; BMI1 (BioGRID) [PMID 24457600]; BTRC (BioGRID) [PMID 37689310]; CAPZB (BioGRID) [PMID 35271311]; CDC14B (BioGRID) [PMID 27432908]; CDC34 (BioGRID) [PMID 29564676]; CFTR (IntAct) [PMID 36012204]; CLEC4A (BioGRID) [PMID 33961781]; COPS5 (BioGRID) [PMID 31950832]; EFTUD2 (BioGRID) [PMID 28515276]; EGLN3 (BioGRID) [PMID 26972000]; EWSR1 (BioGRID) [PMID 24999758]; GABARAP (IntAct) [PMID 20562859]; GPX7 (IntAct/BioGRID) [PMID 28514442, 33961781]; JUN (IntAct) [PMID 25609649]; KDF1 (BioGRID) [PMID 32239614]; LINC01565 (BioGRID) [PMID 33961781]; LRRK2 (IntAct) [PMID 31046837]; MBNL2 (BioGRID) [PMID 35831314]; MTPN (BioGRID) [PMID 33961781]; NEDD4L (BioGRID) [PMID 19953087]; NMRAL1 (BioGRID) [PMID 31796584].
ZC3HAV1L interacts with NUP35 (BioGRID) [PMID 32344865]; OTUB1 (IntAct/BioGRID) [PMID 26752685]; PCLAF (BioGRID) [PMID 21628590]; PIH1D1 (BioGRID) [PMID 28515276]; PTPN2 (BioGRID) [PMID 27432908]; RABGGTB (IntAct/BioGRID) [PMID 26186194, 28514442, 33961781]; RICTOR (BioGRID) [PMID 35973513]; RNF2 (BioGRID) [PMID 24457600]; TERF1 (BioGRID) [PMID 20811636]; TERF2 (BioGRID) [PMID 20811636]; TMEM51 (BioGRID) [PMID 26186194]; VCL (BioGRID) [PMID 22939629]; WDR53 (BioGRID) [PMID 37689310]; WWP2 (BioGRID) [PMID 31048545]; ZRANB1 (BioGRID) [PMID 35944360].